# hepoxilin-epoxide hydrolase activity (GO:0047977)

Organism: Mus musculus
Source: miEAA, GO Annotations indirect mature

microRNAs (1):
mmu-miR-181b-1-3p
